# Spondyloenchondrodysplasia

Organism: Homo sapiens
Source: Rat Genome Database disease ontology annotations
Evidence codes: EXP inferred from experiment

Genes annotated directly (1):
- ACP5 (acid phosphatase 5, tartrate resistant): EXP from CTD PMID:21217752

Identifier: DOID:9007945
Synonyms: Spondyloenchondromatosis; Spondylometaphyseal dysplasia with enchondromatous changes
Parent terms: is a spondylometaphyseal dysplasia; is a autoimmune disease
